Microcephaly-thin corpus callosum-intellectual disability syndrome ORPHA:397951
Homo sapiens, Enrichr library Orphanet Augmented 2021

Set type: genes associated with a disease
Resource: http://www.orphadata.org/

Genes (101):
- ABCE1 (ATP binding cassette subfamily E member 1)
- AHCTF1 (AT-hook containing transcription factor 1)
- ALG10 (ALG10 alpha-1,2-glucosyltransferase)
- ANAPC1 (anaphase promoting complex subunit 1)
- AQR (aquarius intron-binding spliceosomal factor)
- ASCC3 (activating signal cointegrator 1 complex subunit 3)
- ATAD2 (ATPase family AAA domain containing 2)
- ATAD5 (ATPase family AAA domain containing 5)
- BCLAF1 (BCL2 associated transcription factor 1)
- BRCA2 (BRCA2 DNA repair associated)
- CDC27 (cell division cycle 27)
- CDC5L (cell division cycle 5 like)
- CDC73 (cell division cycle 73)
- CIP2A (cellular inhibitor of PP2A)
- CKAP2 (cytoskeleton associated protein 2)
- CPSF2 (cleavage and polyadenylation specific factor 2)
- CTDSPL2 (CTD small phosphatase like 2)
- DBF4 (DBF4-CDC7 kinase regulatory subunit)
- DCAF13 (DDB1 and CUL4 associated factor 13)
- DDX21 (DExD-box helicase 21)
- DHX15 (DEAH-box helicase 15)
- DHX9 (DExH-box helicase 9)
- DIS3 (DIS3 exosome endoribonuclease and 3'-5' exoribonuclease)
- DNA2 (DNA replication helicase/nuclease 2)
- FAM91A1 (family with sequence similarity 91 member A1)
- FANCM (FA complementation group M)
- G2E3 (G2/M-phase specific E3 ubiquitin protein ligase)
- G3BP1 (G3BP stress granule assembly factor 1)
- GSTCD (glutathione S-transferase C-terminal domain containing)
- GTF3C3 (general transcription factor IIIC subunit 3)
- HAUS6 (HAUS augmin like complex subunit 6)
- HEATR1 (HEAT repeat containing 1)
- INTS2 (integrator complex subunit 2)
- KIF18A (kinesin family member 18A)
- KIF20B (kinesin family member 20B)
- KNL1 (kinetochore scaffold 1)
- LARP4 (La ribonucleoprotein 4)
- LIN54 (lin-54 DREAM MuvB core complex component)
- MASTL (microtubule associated serine/threonine kinase like)
- MTBP (MDM2 binding protein)
- MTREX (Mtr4 exosome RNA helicase)
- NAA15 (N-alpha-acetyltransferase 15, NatA auxiliary subunit)
- NAA25 (N-alpha-acetyltransferase 25, NatB auxiliary subunit)
- NAA35 (N-alpha-acetyltransferase 35, NatC auxiliary subunit)
- NCBP1 (nuclear cap binding protein subunit 1)
- NEDD1 (NEDD1 gamma-tubulin ring complex targeting factor)
- NOC3L (NOC3 like DNA replication regulator)
- NOL10 (nucleolar protein 10)
- NUDCD1 (NudC domain containing 1)
- NUP107 (nucleoporin 107)
- NUP153 (nucleoporin 153)
- NUP155 (nucleoporin 155)
- NUP160 (nucleoporin 160)
- NUP205 (nucleoporin 205)
- NUP54 (nucleoporin 54)
- NUP58 (nucleoporin 58)
- OTUD6B (OTU deubiquitinase 6B)
- PARPBP (PARP1 binding protein)
- PDS5A (PDS5 cohesin associated factor A)
- POLR2B (RNA polymerase II subunit B)
- PPP6R3 (protein phosphatase 6 regulatory subunit 3)
- PRMT3 (protein arginine methyltransferase 3)
- PRPF40A (pre-mRNA processing factor 40A)
- RNGTT (RNA guanylyltransferase and 5'-phosphatase)
- SASS6 (SAS-6 centriolar assembly protein)
- SBNO1 (strawberry notch homolog 1)
- SENP1 (SUMO specific peptidase 1)
- SMARCAD1 (SNF2 related chromatin remodeling ATPase with DExD box 1)
- SMC2 (structural maintenance of chromosomes 2)
- SMC4 (structural maintenance of chromosomes 4)
- SMC5 (structural maintenance of chromosomes 5)
- SRFBP1 (serum response factor binding protein 1)
- STIL (STIL centriolar assembly protein)
- SUZ12 (SUZ12 polycomb repressive complex 2 subunit)
- TAF1B (TATA-box binding protein associated factor, RNA polymerase I subunit B)
- TAF2 (TATA-box binding protein associated factor 2)
- TASOR2 (transcription activation suppressor family member 2)
- TGS1 (trimethylguanosine synthase 1)
- THOC2 (THO complex subunit 2)
- TNPO1 (transportin 1)
- TOPBP1 (DNA topoisomerase II binding protein 1)
- TPR (translocated promoter region, nuclear basket protein)
- U2SURP (U2 snRNP associated SURP domain containing)
- UBA6 (ubiquitin like modifier activating enzyme 6)
- USP37 (ubiquitin specific peptidase 37)
- UTP15 (UTP15 small subunit processome component)
- UTP20 (UTP20 small subunit processome component)
- VIRMA (vir like m6A methyltransferase associated)
- WAPL (WAPL cohesin release factor)
- WDHD1 (WD repeat and HMG-box DNA binding protein 1)
- WDR36 (WD repeat domain 36)
- WDR43 (WD repeat domain 43)
- WRN (WRN RecQ like helicase)
- XPO1 (exportin 1)
- XRN2 (5'-3' exoribonuclease 2)
- YME1L1 (YME1 like 1 ATPase)
- ZFR (zinc finger RNA binding protein)
- ZMYM1 (zinc finger MYM-type containing 1)
- ZNF280C (zinc finger protein 280C)
- ZNF644 (zinc finger protein 644)
- ZZZ3 (zinc finger ZZ-type containing 3)
